Transcription factor: AT3G24120 (part 3 of 7)
Species: Arabidopsis thaliana
Database: AGRIS AtRegNet

DAP-seq targets, PMID 27203113, continued:
AT2G32850, AT2G32870, AT2G32880, AT2G32885, AT2G32905, AT2G32910, AT2G32970, AT2G33000, AT2G33010, AT2G33051, AT2G33090, AT2G33160, AT2G33170, AT2G33190, AT2G33200, AT2G33205, AT2G33250, AT2G33255, AT2G33260, AT2G33280, AT2G33300, AT2G33320, AT2G33350, AT2G33360, AT2G33370,
AT2G33390, AT2G33410, AT2G33420, AT2G33430, AT2G33520, AT2G33550, AT2G33620, AT2G33630, AT2G33640, AT2G33690, AT2G33705, AT2G33710, AT2G33735, AT2G33760, AT2G33815, AT2G33830, AT2G33845, AT2G33847, AT2G33855, AT2G33890, AT2G33910, AT2G33940, AT2G33950, AT2G34020, AT2G34030,
AT2G34050, AT2G34100, AT2G34110, AT2G34123, AT2G34140, AT2G34150, AT2G34160, AT2G34190, AT2G34270, AT2G34280, AT2G34290, AT2G34310, AT2G34320, AT2G34340, AT2G34355, AT2G34357, AT2G34360, AT2G34380, AT2G34450, AT2G34510, AT2G34530, AT2G34540, AT2G34580, AT2G34585, AT2G34620,
AT2G34655, AT2G34670, AT2G34730, AT2G34740, AT2G34750, AT2G34760, AT2G34800, AT2G34810, AT2G34820, AT2G34835, AT2G34970, AT2G35030, AT2G35050, AT2G35070, AT2G35080, AT2G35090, AT2G35120, AT2G35140, AT2G35155, AT2G35170, AT2G35220, AT2G35250, AT2G35260, AT2G35290, AT2G35310,
AT2G35345, AT2G35360, AT2G35382, AT2G35390, AT2G35430, AT2G35450, AT2G35470, AT2G35480, AT2G35490, AT2G35580, AT2G35585, AT2G35590, AT2G35605, AT2G35612, AT2G35613, AT2G35658, AT2G35680, AT2G35730, AT2G35742, AT2G35750, AT2G35760, AT2G35795, AT2G35810, AT2G35840, AT2G35859,
AT2G35880, AT2G35920, AT2G35945, AT2G35970, AT2G36030, AT2G36053, AT2G36090, AT2G36145, AT2G36160, AT2G36180, AT2G36200, AT2G36240, AT2G36261, AT2G36280, AT2G36290, AT2G36300, AT2G36330, AT2G36470, AT2G36485, AT2G36500, AT2G36510, AT2G36550, AT2G36570, AT2G36571, AT2G36580,
AT2G36600, AT2G36630, AT2G36650, AT2G36670, AT2G36690, AT2G36695, AT2G36700, AT2G36720, AT2G36724, AT2G36730, AT2G36810, AT2G36854, AT2G36860, AT2G36885, AT2G36895, AT2G36916, AT2G36950, AT2G36970, AT2G36980, AT2G37000, AT2G37020, AT2G37030, AT2G37035, AT2G37050, AT2G37070,
AT2G37130, AT2G37140, AT2G37150, AT2G37160, AT2G37190, AT2G37220, AT2G37290, AT2G37310, AT2G37362, AT2G37400, AT2G37420, AT2G37435, AT2G37470, AT2G37478, AT2G37480, AT2G37510, AT2G37520, AT2G37530, AT2G37540, AT2G37555, AT2G37585, AT2G37660, AT2G37700, AT2G37730, AT2G37800,
AT2G37820, AT2G37830, AT2G37840, AT2G37870, AT2G37880, AT2G37890, AT2G37900, AT2G37950, AT2G37960, AT2G37980, AT2G37990, AT2G38010, AT2G38025, AT2G38070, AT2G38090, AT2G38100, AT2G38152, AT2G38160, AT2G38180, AT2G38260, AT2G38304, AT2G38365, AT2G38390, AT2G38410, AT2G38420,
AT2G38430, AT2G38450, AT2G38480, AT2G38500, AT2G38520, AT2G38550, AT2G38580, AT2G38590, AT2G38600, AT2G38610, AT2G38630, AT2G38640, AT2G38646, AT2G38680, AT2G38695, AT2G38710, AT2G38740, AT2G38780, AT2G38790, AT2G38800, AT2G38820, AT2G38840, AT2G38920, AT2G38950, AT2G38970,
AT2G38995, AT2G39000, AT2G39040, AT2G39130, AT2G39160, AT2G39170, AT2G39210, AT2G39240, AT2G39260, AT2G39280, AT2G39300, AT2G39360, AT2G39390, AT2G39415, AT2G39420, AT2G39430, AT2G39440, AT2G39490, AT2G39500, AT2G39530, AT2G39560, AT2G39590, AT2G39610, AT2G39620, AT2G39630,
AT2G39640, AT2G39650, AT2G39710, AT2G39725, AT2G39782, AT2G39790, AT2G39805, AT2G39850, AT2G39855, AT2G39860, AT2G39980, AT2G40004, AT2G40008, AT2G40050, AT2G40081, AT2G40085, AT2G40095, AT2G40110, AT2G40113, AT2G40116, AT2G40120, AT2G40130, AT2G40200, AT2G40205, AT2G40230,
AT2G40240, AT2G40250, AT2G40260, AT2G40270, AT2G40290, AT2G40310, AT2G40316, AT2G40350, AT2G40360, AT2G40390, AT2G40400, AT2G40420, AT2G40440, AT2G40450, AT2G40460, AT2G40500, AT2G40510, AT2G40530, AT2G40560, AT2G40590, AT2G40620, AT2G40630, AT2G40640, AT2G40650, AT2G40660,
AT2G40700, AT2G40710, AT2G40720, AT2G40745, AT2G40760, AT2G40765, AT2G40770, AT2G40800, AT2G40815, AT2G40820, AT2G40860, AT2G40925, AT2G40935, AT2G40990, AT2G41000, AT2G41020, AT2G41040, AT2G41050, AT2G41060, AT2G41120, AT2G41130, AT2G41150, AT2G41160, AT2G41170, AT2G41190,
AT2G41200, AT2G41225, AT2G41233, AT2G41250, AT2G41270, AT2G41312, AT2G41330, AT2G41360, AT2G41380, AT2G41400, AT2G41415, AT2G41440, AT2G41450, AT2G41451, AT2G41470, AT2G41475, AT2G41480, AT2G41550, AT2G41570, AT2G41580, AT2G41590, AT2G41610, AT2G41620, AT2G41640, AT2G41650,
AT2G41670, AT2G41705, AT2G41710, AT2G41730, AT2G41745, AT2G41750, AT2G41780, AT2G41790, AT2G41800, AT2G41810, AT2G41820, AT2G41830, AT2G41835, AT2G41870, AT2G41890, AT2G41905, AT2G41910, AT2G41930, AT2G41945, AT2G41950, AT2G41960, AT2G42005, AT2G42030, AT2G42040, AT2G42140,
AT2G42150, AT2G42180, AT2G42230, AT2G42270, AT2G42320, AT2G42330, AT2G42340, AT2G42388, AT2G42390, AT2G42395, AT2G42460, AT2G42470, AT2G42490, AT2G42520, AT2G42550, AT2G42560, AT2G42640, AT2G42650, AT2G42660, AT2G42670, AT2G42690, AT2G42700, AT2G42710, AT2G42720, AT2G42730,
AT2G42760, AT2G42780, AT2G42835, AT2G42860, AT2G42885, AT2G42900, AT2G42910, AT2G42950, AT2G42955, AT2G42970, AT2G42980, AT2G42990, AT2G43018, AT2G43030, AT2G43090, AT2G43110, AT2G43120, AT2G43140, AT2G43141, AT2G43150, AT2G43160, AT2G43180, AT2G43210, AT2G43230, AT2G43235,
AT2G43240, AT2G43250, AT2G43255, AT2G43261, AT2G43300, AT2G43310, AT2G43340, AT2G43371, AT2G43375, AT2G43386, AT2G43420, AT2G43440, AT2G43450, AT2G43460, AT2G43465, AT2G43490, AT2G43500, AT2G43530, AT2G43535, AT2G43560, AT2G43600, AT2G43610, AT2G43630, AT2G43670, AT2G43720,
AT2G43730, AT2G43740, AT2G43760, AT2G43770, AT2G43795, AT2G43800, AT2G43830, AT2G43850, AT2G43865, AT2G43871, AT2G43880, AT2G43930, AT2G43932, AT2G43945, AT2G44000, AT2G44010, AT2G44020, AT2G44030, AT2G44060, AT2G44070, AT2G44090, AT2G44120, AT2G44130, AT2G44140, AT2G44175,
AT2G44200, AT2G44210, AT2G44230, AT2G44255, AT2G44260, AT2G44280, AT2G44310, AT2G44330, AT2G44340, AT2G44370, AT2G44420, AT2G44430, AT2G44500, AT2G44510, AT2G44530, AT2G44578, AT2G44580, AT2G44581, AT2G44630, AT2G44640, AT2G44660, AT2G44670, AT2G44700, AT2G44710, AT2G44735,
AT2G44770, AT2G44780, AT2G44798, AT2G44800, AT2G44830, AT2G44850, AT2G44860, AT2G44920, AT2G44925, AT2G44940, AT2G44970, AT2G44995, AT2G45010, AT2G45030, AT2G45040, AT2G45060, AT2G45126, AT2G45135, AT2G45220, AT2G45230, AT2G45245, AT2G45290, AT2G45300, AT2G45315, AT2G45320,
AT2G45340, AT2G45390, AT2G45403, AT2G45406, AT2G45412, AT2G45434, AT2G45460, AT2G45500, AT2G45530, AT2G45540, AT2G45590, AT2G45600, AT2G45610, AT2G45620, AT2G45670, AT2G45695, AT2G45700, AT2G45720, AT2G45730, AT2G45750, AT2G45850, AT2G45870, AT2G45910, AT2G45920, AT2G45940,
AT2G45990, AT2G46050, AT2G46060, AT2G46100, AT2G46140, AT2G46160, AT2G46170, AT2G46190, AT2G46192, AT2G46200, AT2G46220, AT2G46230, AT2G46320, AT2G46360, AT2G46375, AT2G46380, AT2G46420, AT2G46490, AT2G46494, AT2G46495, AT2G46520, AT2G46550, AT2G46560, AT2G46600, AT2G46620,
AT2G46640, AT2G46662, AT2G46670, AT2G46690, AT2G46780, AT2G46787, AT2G46810, AT2G46890, AT2G46900, AT2G46910, AT2G46915, AT2G46930, AT2G47010, AT2G47090, AT2G47150, AT2G47200, AT2G47250, AT2G47320, AT2G47340, AT2G47350, AT2G47410, AT2G47440, AT2G47500, AT2G47550, AT2G47560,
AT2G47570, AT2G47610, AT2G47640, AT2G47660, AT2G47680, AT2G47690, AT2G47720, AT2G47740, AT2G47780, AT2G47820, AT2G47830, AT2G47870, AT2G47880, AT2G47890, AT2G47950, AT2G48000, AT2G48020, AT2G48030, AT2G48060, AT2G48075, AT2G48090, AT2G48100, AT2G48160, AT3G01015, AT3G01030,
AT3G01060, AT3G01130, AT3G01142, AT3G01160, AT3G01170, AT3G01175, AT3G01185, AT3G01210, AT3G01230, AT3G01250, AT3G01260, AT3G01300, AT3G01310, AT3G01313, AT3G01322, AT3G01327, AT3G01328, AT3G01331, AT3G01350, AT3G01360, AT3G01380, AT3G01400, AT3G01410, AT3G01430, AT3G01435,
AT3G01472, AT3G01490, AT3G01572, AT3G01590, AT3G01705, AT3G01710, AT3G01740, AT3G01750, AT3G01760, AT3G01790, AT3G01830, AT3G01850, AT3G01890, AT3G01920, AT3G01940, AT3G01950, AT3G01961, AT3G02010, AT3G02060, AT3G02065, AT3G02070, AT3G02100, AT3G02120, AT3G02125, AT3G02160,
AT3G02190, AT3G02200, AT3G02220, AT3G02250, AT3G02270, AT3G02280, AT3G02290, AT3G02300, AT3G02315, AT3G02320, AT3G02330, AT3G02340, AT3G02360, AT3G02420, AT3G02450, AT3G02460, AT3G02500, AT3G02510, AT3G02555, AT3G02620, AT3G02640, AT3G02650, AT3G02690, AT3G02710, AT3G02740,
AT3G02750, AT3G02760, AT3G02790, AT3G02810, AT3G02820, AT3G02832, AT3G02840, AT3G02860, AT3G02880, AT3G02910, AT3G02930, AT3G03000, AT3G03010, AT3G03060, AT3G03070, AT3G03080, AT3G03130, AT3G03140, AT3G03150, AT3G03170, AT3G03210, AT3G03240, AT3G03270, AT3G03290, AT3G03305,
AT3G03320, AT3G03330, AT3G03341, AT3G03360, AT3G03400, AT3G03405, AT3G03440, AT3G03510, AT3G03550, AT3G03560, AT3G03570, AT3G03580, AT3G03590, AT3G03610, AT3G03626, AT3G03670, AT3G03680, AT3G03730, AT3G03770, AT3G03773, AT3G03776, AT3G03790, AT3G03852, AT3G03870, AT3G03880,
AT3G03890, AT3G03920, AT3G03970, AT3G03980, AT3G03990, AT3G04020, AT3G04040, AT3G04050, AT3G04130, AT3G04140, AT3G04181, AT3G04210, AT3G04250, AT3G04270, AT3G04300, AT3G04310, AT3G04330, AT3G04350, AT3G04360, AT3G04410, AT3G04445, AT3G04470, AT3G04480, AT3G04500, AT3G04525,
AT3G04550, AT3G04590, AT3G04600, AT3G04640, AT3G04700, AT3G04721, AT3G04732, AT3G04760, AT3G04820, AT3G04830, AT3G04850, AT3G04855, AT3G04903, AT3G04920, AT3G04930, AT3G04950, AT3G04960, AT3G04970, AT3G04980, AT3G04997, AT3G05070, AT3G05110, AT3G05130, AT3G05150, AT3G05152,
AT3G05155, AT3G05160, AT3G05165, AT3G05170, AT3G05193, AT3G05220, AT3G05230, AT3G05250, AT3G05260, AT3G05280, AT3G05300, AT3G05320, AT3G05327, AT3G05340, AT3G05350, AT3G05390, AT3G05400, AT3G05410, AT3G05415, AT3G05425, AT3G05430, AT3G05440, AT3G05450, AT3G05470, AT3G05500,
AT3G05540, AT3G05545, AT3G05560, AT3G05570, AT3G05602, AT3G05620, AT3G05640, AT3G05670, AT3G05675, AT3G05685, AT3G05700, AT3G05755, AT3G05760, AT3G05770, AT3G05830, AT3G05835, AT3G05858, AT3G05860, AT3G05900, AT3G05905, AT3G05935, AT3G05936, AT3G05975, AT3G05980, AT3G06035,
AT3G06040, AT3G06070, AT3G06090, AT3G06125, AT3G06130, AT3G06150, AT3G06160, AT3G06170, AT3G06180, AT3G06200, AT3G06210, AT3G06240, AT3G06270, AT3G06310, AT3G06330, AT3G06335, AT3G06340, AT3G06410, AT3G06437, AT3G06440, AT3G06450, AT3G06455, AT3G06530, AT3G06590, AT3G06600,
AT3G06610, AT3G06620, AT3G06630, AT3G06640, AT3G06665, AT3G06670, AT3G06690, AT3G06760, AT3G06770, AT3G06778, AT3G06830, AT3G06840, AT3G06868, AT3G06870, AT3G06880, AT3G06890, AT3G06895, AT3G06920, AT3G06962, AT3G07010, AT3G07025, AT3G07030, AT3G07070, AT3G07080, AT3G07090,
AT3G07150, AT3G07180, AT3G07190, AT3G07195, AT3G07200, AT3G07210, AT3G07230, AT3G07250, AT3G07260, AT3G07270, AT3G07273, AT3G07280, AT3G07310, AT3G07320, AT3G07340, AT3G07350, AT3G07400, AT3G07450, AT3G07460, AT3G07470, AT3G07480, AT3G07500, AT3G07530, AT3G07540, AT3G07550,
AT3G07568, AT3G07580, AT3G07620, AT3G07660, AT3G07670, AT3G07690, AT3G07700, AT3G07720, AT3G07760, AT3G07790, AT3G07810, AT3G07820, AT3G07830, AT3G07840, AT3G07850, AT3G07870, AT3G07890, AT3G07900, AT3G07930, AT3G07940, AT3G08030, AT3G08490, AT3G08505, AT3G08520, AT3G08570,
AT3G08600, AT3G08610, AT3G08620, AT3G08650, AT3G08660, AT3G08670, AT3G08680, AT3G08740, AT3G08750, AT3G08780, AT3G08790, AT3G08820, AT3G08840, AT3G08870, AT3G08880, AT3G08890, AT3G08960, AT3G08980, AT3G08990, AT3G09000, AT3G09010, AT3G09020, AT3G09030, AT3G09035, AT3G09040,
AT3G09050, AT3G09080, AT3G09085, AT3G09100, AT3G09120, AT3G09140, AT3G09162, AT3G09180, AT3G09200, AT3G09250, AT3G09310, AT3G09330, AT3G09340, AT3G09360, AT3G09380, AT3G09385, AT3G09405, AT3G09450, AT3G09470, AT3G09490, AT3G09500, AT3G09505, AT3G09550, AT3G09570, AT3G09580,
AT3G09620, AT3G09630, AT3G09680, AT3G09730, AT3G09735, AT3G09750, AT3G09830, AT3G09850, AT3G09863, AT3G09870, AT3G09915, AT3G09930, AT3G09950, AT3G09960, AT3G09975, AT3G09980, AT3G10030, AT3G10035, AT3G10040, AT3G10116, AT3G10120, AT3G10180, AT3G10185, AT3G10190, AT3G10195,
AT3G10200, AT3G10210, AT3G10250, AT3G10260, AT3G10310, AT3G10320, AT3G10405, AT3G10430, AT3G10439, AT3G10440, AT3G10460, AT3G10470, AT3G10510, AT3G10530, AT3G10540, AT3G10575, AT3G10580, AT3G10585, AT3G10610, AT3G10630, AT3G10680, AT3G10720, AT3G10750, AT3G10760, AT3G10780,
AT3G10815, AT3G10820, AT3G10880, AT3G10910, AT3G10912, AT3G10930, AT3G10950, AT3G10970, AT3G10980, AT3G10986, AT3G11000, AT3G11070, AT3G11100, AT3G11110, AT3G11120, AT3G11130, AT3G11150, AT3G11160, AT3G11180, AT3G11230, AT3G11280, AT3G11290, AT3G11310, AT3G11320, AT3G11325,
AT3G11350, AT3G11370, AT3G11380, AT3G11385, AT3G11415, AT3G11420, AT3G11450, AT3G11470, AT3G11490, AT3G11510, AT3G11530, AT3G11560, AT3G11580, AT3G11590, AT3G11600, AT3G11680, AT3G11690, AT3G11745, AT3G11760, AT3G11770, AT3G11773, AT3G11800, AT3G11810, AT3G11850, AT3G11860,
AT3G11880, AT3G11930, AT3G11950, AT3G11960, AT3G11964, AT3G11990, AT3G12010, AT3G12012, AT3G12020, AT3G12030, AT3G12130, AT3G12150, AT3G12180, AT3G12190, AT3G12210, AT3G12320, AT3G12340, AT3G12345, AT3G12350, AT3G12370, AT3G12410, AT3G12430, AT3G12450, AT3G12460, AT3G12510,
AT3G12540, AT3G12545, AT3G12590, AT3G12640, AT3G12730, AT3G12760, AT3G12830, AT3G12835, AT3G12860, AT3G12870, AT3G12915, AT3G12930, AT3G12940, AT3G12965, AT3G12977, AT3G12981, AT3G13000, AT3G13010, AT3G13020, AT3G13030, AT3G13070, AT3G13120, AT3G13130, AT3G13150, AT3G13160,
AT3G13180, AT3G13210, AT3G13225, AT3G13228, AT3G13240, AT3G13250, AT3G13260, AT3G13270, AT3G13275, AT3G13310, AT3G13340, AT3G13350, AT3G13370, AT3G13410, AT3G13430, AT3G13432, AT3G13480, AT3G13500, AT3G13525, AT3G13560, AT3G13590, AT3G13594, AT3G13600, AT3G13610, AT3G13630,
AT3G13670, AT3G13672, AT3G13680, AT3G13690, AT3G13700, AT3G13740, AT3G13760, AT3G13770, AT3G13800, AT3G13820, AT3G13840, AT3G13845, AT3G13857, AT3G13882, AT3G13898, AT3G13900, AT3G13910, AT3G13930, AT3G13940, AT3G13950, AT3G13965, AT3G13980, AT3G13990, AT3G14025, AT3G14030,
AT3G14060, AT3G14067, AT3G14120, AT3G14170, AT3G14172, AT3G14200, AT3G14205, AT3G14220, AT3G14240, AT3G14250, AT3G14260, AT3G14280, AT3G14320, AT3G14340, AT3G14380, AT3G14390, AT3G14395, AT3G14431, AT3G14452, AT3G14460, AT3G14470, AT3G14520, AT3G14560, AT3G14580, AT3G14595,
AT3G14600, AT3G14670, AT3G14700, AT3G14710, AT3G14750, AT3G14780, AT3G14800, AT3G14830, AT3G14840, AT3G14855, AT3G14870, AT3G14890, AT3G14910, AT3G14920, AT3G14960, AT3G14981, AT3G15010, AT3G15070, AT3G15080, AT3G15090, AT3G15110, AT3G15115, AT3G15120, AT3G15130, AT3G15220,
AT3G15240, AT3G15250, AT3G15260, AT3G15280, AT3G15300, AT3G15330, AT3G15351, AT3G15357, AT3G15358, AT3G15359, AT3G15380, AT3G15395, AT3G15410, AT3G15420, AT3G15430, AT3G15440, AT3G15460, AT3G15470, AT3G15480, AT3G15490, AT3G15520, AT3G15536, AT3G15548, AT3G15578, AT3G15585,
AT3G15590, AT3G15610, AT3G15630, AT3G15640, AT3G15650, AT3G15680, AT3G15690, AT3G15700, AT3G15710, AT3G15750, AT3G15770, AT3G15780, AT3G15800, AT3G15830, AT3G15870, AT3G15890, AT3G15909, AT3G15910, AT3G15920, AT3G15930, AT3G15935, AT3G15960, AT3G15970, AT3G15980, AT3G16020,
AT3G16040, AT3G16070, AT3G16080, AT3G16175, AT3G16180, AT3G16190, AT3G16200, AT3G16210, AT3G16220, AT3G16270, AT3G16280, AT3G16300, AT3G16330, AT3G16350, AT3G16510, AT3G16530, AT3G16555, AT3G16560, AT3G16565, AT3G16580, AT3G16590, AT3G16600, AT3G16610, AT3G16650, AT3G16660,
AT3G16670, AT3G16680, AT3G16712, AT3G16740, AT3G16760, AT3G16780, AT3G16800, AT3G16820, AT3G16840, AT3G16850, AT3G16851, AT3G16880, AT3G16900, AT3G16930, AT3G16960, AT3G17030, AT3G17070, AT3G17100, AT3G17110, AT3G17120, AT3G17152, AT3G17155, AT3G17190, AT3G17200, AT3G17230,
AT3G17250, AT3G17260, AT3G17270, AT3G17280, AT3G17340, AT3G17350, AT3G17365, AT3G17370, AT3G17380, AT3G17410, AT3G17430, AT3G17460, AT3G17520, AT3G17530, AT3G17540, AT3G17550, AT3G17580, AT3G17670, AT3G17712, AT3G17715, AT3G17740, AT3G17750, AT3G17780, AT3G17800, AT3G17830,
AT3G17845, AT3G17850, AT3G17900, AT3G17920, AT3G17998, AT3G18020, AT3G18050, AT3G18060, AT3G18170, AT3G18180, AT3G18190, AT3G18210, AT3G18215, AT3G18230, AT3G18235, AT3G18282, AT3G18300, AT3G18310, AT3G18350, AT3G18362, AT3G18410, AT3G18560, AT3G18570, AT3G18580, AT3G18600,
AT3G18620, AT3G18640, AT3G18670, AT3G18700, AT3G18720, AT3G18790, AT3G18840, AT3G18845, AT3G18860, AT3G18870, AT3G18880, AT3G18900, AT3G18930, AT3G18940, AT3G18950, AT3G18955, AT3G18960, AT3G19000, AT3G19010, AT3G19035, AT3G19055, AT3G19085, AT3G19100, AT3G19120, AT3G19184,
AT3G19200, AT3G19240, AT3G19274, AT3G19300, AT3G19310, AT3G19320, AT3G19323, AT3G19340, AT3G19360, AT3G19370, AT3G19390, AT3G19400, AT3G19410, AT3G19460, AT3G19508, AT3G19515, AT3G19530, AT3G19540, AT3G19550, AT3G19560, AT3G19620, AT3G19630, AT3G19663, AT3G19680, AT3G19740,
AT3G19780, AT3G19790, AT3G19800, AT3G19810, AT3G19850, AT3G19870, AT3G19890, AT3G19895, AT3G19900, AT3G19910, AT3G19940, AT3G19950, AT3G19970, AT3G20010, AT3G20015, AT3G20150, AT3G20155, AT3G20180, AT3G20200, AT3G20220, AT3G20240, AT3G20260, AT3G20280, AT3G20300, AT3G20340,
AT3G20362, AT3G20370, AT3G20380, AT3G20395, AT3G20430, AT3G20490, AT3G20530, AT3G20541, AT3G20620, AT3G20640, AT3G20720, AT3G20760, AT3G20800, AT3G20820, AT3G20850, AT3G20890, AT3G20920, AT3G20930, AT3G20966, AT3G20975, AT3G20980, AT3G20990, AT3G21000, AT3G21010, AT3G21020,
AT3G21040, AT3G21100, AT3G21120, AT3G21130, AT3G21140, AT3G21210, AT3G21215, AT3G21290, AT3G21295, AT3G21300, AT3G21310, AT3G21360, AT3G21371, AT3G21400, AT3G21410, AT3G21460, AT3G21465, AT3G21470, AT3G21475, AT3G21480, AT3G21481, AT3G21490, AT3G21530, AT3G21540, AT3G21570,
AT3G21600, AT3G21620, AT3G21670, AT3G21690, AT3G21710, AT3G21755, AT3G21770, AT3G21790, AT3G21805, AT3G21810, AT3G21960, AT3G21965, AT3G22022, AT3G22030, AT3G22040, AT3G22050, AT3G22072, AT3G22080, AT3G22104, AT3G22133, AT3G22142, AT3G22150, AT3G22160, AT3G22180, AT3G22183,
AT3G22210, AT3G22220, AT3G22230, AT3G22240, AT3G22250, AT3G22270, AT3G22275, AT3G22290, AT3G22340, AT3G22345, AT3G22350, AT3G22410, AT3G22436, AT3G22440, AT3G22470, AT3G22520, AT3G22540, AT3G22550, AT3G22555, AT3G22660, AT3G22670, AT3G22700, AT3G22730, AT3G22750, AT3G22770,
AT3G22810, AT3G22870, AT3G22910, AT3G22920, AT3G22961, AT3G22968, AT3G22970, AT3G22980, AT3G23020, AT3G23040, AT3G23060, AT3G23080, AT3G23085, AT3G23090, AT3G23109, AT3G23160, AT3G23175, AT3G23180, AT3G23245, AT3G23255, AT3G23260, AT3G23310, AT3G23330, AT3G23370, AT3G23390,
AT3G23420, AT3G23460, AT3G23470, AT3G23480, AT3G23540, AT3G23550, AT3G23600, AT3G23605, AT3G23620, AT3G23633, AT3G23645, AT3G23680, AT3G23685, AT3G23690, AT3G23740, AT3G23750, AT3G23770, AT3G23840, AT3G23860, AT3G23870, AT3G23900, AT3G23950, AT3G23960, AT3G24000, AT3G24030,
AT3G24070, AT3G24093, AT3G24110, AT3G24120, AT3G24180, AT3G24200, AT3G24240, AT3G24250, AT3G24255, AT3G24332, AT3G24420, AT3G24460, AT3G24465, AT3G24480, AT3G24490, AT3G24506, AT3G24510, AT3G24513, AT3G24516, AT3G24517, AT3G24518, AT3G24530, AT3G24570, AT3G24580, AT3G24680,
AT3G24710, AT3G24715, AT3G24730, AT3G24750, AT3G24760, AT3G24780, AT3G24790, AT3G24820, AT3G24840, AT3G24860, AT3G24927, AT3G24929, AT3G25013, AT3G25014, AT3G25030, AT3G25060, AT3G25090, AT3G25120, AT3G25150, AT3G25160, AT3G25210, AT3G25233, AT3G25240, AT3G25260, AT3G25290,
AT3G25400, AT3G25430, AT3G25450, AT3G25470, AT3G25480, AT3G25485, AT3G25510, AT3G25545, AT3G25550, AT3G25570, AT3G25572, AT3G25580, AT3G25590, AT3G25597, AT3G25600, AT3G25610, AT3G25630, AT3G25660, AT3G25670, AT3G25719, AT3G25725, AT3G25750, AT3G25790, AT3G25795, AT3G25805,
AT3G25810, AT3G25840, AT3G25855, AT3G25940, AT3G25970, AT3G25990, AT3G26010, AT3G26040, AT3G26050, AT3G26100, AT3G26115, AT3G26130, AT3G26140, AT3G26235, AT3G26240, AT3G26360, AT3G26380, AT3G26390, AT3G26430, AT3G26440, AT3G26445, AT3G26460, AT3G26470, AT3G26483, AT3G26490,
AT3G26510, AT3G26511, AT3G26530, AT3G26539, AT3G26550, AT3G26560, AT3G26590, AT3G26605, AT3G26612, AT3G26630, AT3G26670, AT3G26700, AT3G26730, AT3G26742, AT3G26782, AT3G26820, AT3G26850, AT3G26855, AT3G26880, AT3G26890, AT3G26930, AT3G26935, AT3G26960, AT3G26990, AT3G27030,
AT3G27040, AT3G27050, AT3G27090, AT3G27095, AT3G27100, AT3G27140, AT3G27150, AT3G27180, AT3G27210, AT3G27220, AT3G27230, AT3G27240, AT3G27250, AT3G27270, AT3G27283, AT3G27290, AT3G27320, AT3G27325, AT3G27330, AT3G27350, AT3G27390, AT3G27400, AT3G27410, AT3G27450, AT3G27470,
AT3G27490, AT3G27500, AT3G27520, AT3G27540, AT3G27550, AT3G27555, AT3G27570, AT3G27600, AT3G27640, AT3G27680, AT3G27700, AT3G27770, AT3G27809, AT3G27860, AT3G27870, AT3G27884, AT3G27900, AT3G27910, AT3G27930, AT3G27950, AT3G27965, AT3G27968, AT3G27970, AT3G27990, AT3G28020,
AT3G28040, AT3G28140, AT3G28153, AT3G28155, AT3G28190, AT3G28193, AT3G28200, AT3G28216, AT3G28220, AT3G28243, AT3G28260, AT3G28270, AT3G28310, AT3G28315, AT3G28330, AT3G28350, AT3G28370, AT3G28400, AT3G28420, AT3G28430, AT3G28440, AT3G28450, AT3G28460, AT3G28490, AT3G28520,
AT3G28570, AT3G28580, AT3G28590, AT3G28600, AT3G28611, AT3G28650, AT3G28660, AT3G28690, AT3G28700, AT3G28705, AT3G28710, AT3G28715, AT3G28720, AT3G28770, AT3G28830, AT3G28850, AT3G28865, AT3G28899, AT3G28900, AT3G28915, AT3G28918, AT3G28923, AT3G28940, AT3G28950, AT3G28956,
AT3G28958, AT3G28960, AT3G28990, AT3G29010, AT3G29033, AT3G29034, AT3G29050, AT3G29070, AT3G29075, AT3G29077, AT3G29080, AT3G29105, AT3G29110, AT3G29120, AT3G29130, AT3G29140, AT3G29150, AT3G29152, AT3G29153, AT3G29156, AT3G29170, AT3G29175, AT3G29180, AT3G29185, AT3G29190,
AT3G29220, AT3G29252, AT3G29260, AT3G29265, AT3G29270, AT3G29300, AT3G29305, AT3G29310, AT3G29375, AT3G29431, AT3G29515, AT3G29520, AT3G29550, AT3G29570, AT3G29577, AT3G29578, AT3G29580, AT3G29610, AT3G29618, AT3G29620, AT3G29630, AT3G29633, AT3G29634, AT3G29635, AT3G29639,
AT3G29642, AT3G29690, AT3G29720, AT3G29727, AT3G29734, AT3G29739, AT3G29740, AT3G29750, AT3G29755, AT3G29764, AT3G29767, AT3G29769, AT3G29772, AT3G29773, AT3G29779, AT3G29789, AT3G29792, AT3G29797, AT3G29820, AT3G29830, AT3G30110, AT3G30120, AT3G30122, AT3G30160, AT3G30170,
AT3G30187, AT3G30190, AT3G30211, AT3G30212, AT3G30213, AT3G30214, AT3G30216, AT3G30220, AT3G30240, AT3G30245, AT3G30250, AT3G30300, AT3G30320, AT3G30335, AT3G30380, AT3G30390, AT3G30405, AT3G30410, AT3G30411, AT3G30415, AT3G30416, AT3G30460, AT3G30510, AT3G30580, AT3G30703,
AT3G30705, AT3G30714, AT3G30715, AT3G30716, AT3G30719, AT3G30721, AT3G30727, AT3G30730, AT3G30733, AT3G30737, AT3G30745, AT3G30749, AT3G30750, AT3G30755, AT3G30770, AT3G30778, AT3G30790, AT3G30803, AT3G30813, AT3G30814, AT3G30819, AT3G30820, AT3G30830, AT3G30831, AT3G30834,
AT3G30836, AT3G30837, AT3G30838, AT3G30839, AT3G30840, AT3G30841, AT3G30843, AT3G30852, AT3G30859, AT3G30867, AT3G30885, AT3G31005, AT3G31023, AT3G31051, AT3G31312, AT3G31314, AT3G31358, AT3G31359, AT3G31365, AT3G31406, AT3G31420, AT3G31430, AT3G31470, AT3G31720, AT3G31810,
AT3G31909, AT3G31910, AT3G31920, AT3G31930, AT3G31940, AT3G31960, AT3G31970, AT3G31980, AT3G31990, AT3G32040, AT3G32043, AT3G32047, AT3G32050, AT3G32052, AT3G32091, AT3G32092, AT3G32110, AT3G32112, AT3G32160, AT3G32180, AT3G32240, AT3G32270, AT3G32385, AT3G32387, AT3G32445,
AT3G32455, AT3G32904, AT3G32925, AT3G32940, AT3G32960, AT3G32975, AT3G32980, AT3G33004, AT3G33011, AT3G33055, AT3G33058, AT3G33070, AT3G33103, AT3G33115, AT3G33118, AT3G33124, AT3G33136, AT3G33163, AT3G33187, AT3G33205, AT3G33530, AT3G33545, AT3G33565, AT3G39935, AT3G40640,
AT3G41761, AT3G41979, AT3G42047, AT3G42054, AT3G42090, AT3G42110, AT3G42140, AT3G42148, AT3G42160, AT3G42174, AT3G42178, AT3G42180, AT3G42186, AT3G42200, AT3G42203, AT3G42220, AT3G42233, AT3G42250, AT3G42290, AT3G42300, AT3G42316, AT3G42320, AT3G42356, AT3G42390, AT3G42400,
AT3G42420, AT3G42430, AT3G42432, AT3G42434, AT3G42438, AT3G42460, AT3G42471, AT3G42472, AT3G42510, AT3G42540, AT3G42545, AT3G42570, AT3G42590, AT3G42610, AT3G42622, AT3G42645, AT3G42653, AT3G42656, AT3G42660, AT3G42680, AT3G42690, AT3G42700, AT3G42710, AT3G42711, AT3G42713,
AT3G42717, AT3G42723, AT3G42728, AT3G42766, AT3G42770, AT3G42783, AT3G42786, AT3G42791, AT3G42792, AT3G42796, AT3G42830, AT3G42837, AT3G42850, AT3G42860, AT3G42886, AT3G42935, AT3G42950, AT3G42980, AT3G43005, AT3G43050, AT3G43090, AT3G43095, AT3G43110, AT3G43123, AT3G43128,
AT3G43144, AT3G43158, AT3G43170, AT3G43220, AT3G43230, AT3G43260, AT3G43270, AT3G43315, AT3G43320, AT3G43330, AT3G43352, AT3G43357, AT3G43400, AT3G43420, AT3G43425, AT3G43430, AT3G43432, AT3G43433, AT3G43436, AT3G43442, AT3G43520, AT3G43546, AT3G43571, AT3G43573, AT3G43575,
AT3G43580, AT3G43590, AT3G43610, AT3G43620, AT3G43622, AT3G43654, AT3G43690, AT3G43726, AT3G43730, AT3G43740, AT3G43750, AT3G43760, AT3G43820, AT3G43826, AT3G43832, AT3G43835, AT3G43840, AT3G43850, AT3G43870, AT3G43880, AT3G43890, AT3G43900, AT3G43910, AT3G43930, AT3G43955,
AT3G44000, AT3G44005, AT3G44006, AT3G44050, AT3G44060, AT3G44080, AT3G44090, AT3G44093, AT3G44150, AT3G44160, AT3G44175, AT3G44180, AT3G44205, AT3G44215, AT3G44220, AT3G44235, AT3G44240, AT3G44245, AT3G44261, AT3G44262, AT3G44274, AT3G44280, AT3G44326, AT3G44370, AT3G44400,
AT3G44425, AT3G44450, AT3G44510, AT3G44516, AT3G44605, AT3G44610, AT3G44620, AT3G44630, AT3G44640, AT3G44670, AT3G44690, AT3G44700, AT3G44704, AT3G44705, AT3G44710, AT3G44713, AT3G44755, AT3G44757, AT3G44760, AT3G44765, AT3G44780, AT3G44783, AT3G44790, AT3G44793, AT3G44800,
AT3G44805, AT3G44810, AT3G44820, AT3G44830, AT3G44840, AT3G44935, AT3G44955, AT3G44970, AT3G44980, AT3G45020, AT3G45040, AT3G45090, AT3G45160, AT3G45190, AT3G45200, AT3G45210, AT3G45220, AT3G45230, AT3G45242, AT3G45248, AT3G45252, AT3G45256, AT3G45260, AT3G45270, AT3G45275,
AT3G45310, AT3G45400, AT3G45410, AT3G45430, AT3G45440, AT3G45443, AT3G45490, AT3G45500, AT3G45530, AT3G45540, AT3G45555, AT3G45560, AT3G45580, AT3G45620, AT3G45660, AT3G45670, AT3G45673, AT3G45700, AT3G45710, AT3G45740, AT3G45750, AT3G45755, AT3G45760, AT3G45770, AT3G45790,
AT3G45800, AT3G45810, AT3G45830, AT3G45851, AT3G45900, AT3G45910, AT3G45955, AT3G45990, AT3G46070, AT3G46110, AT3G46140, AT3G46160, AT3G46170, AT3G46186, AT3G46206, AT3G46210, AT3G46220, AT3G46270, AT3G46280, AT3G46340, AT3G46345, AT3G46350, AT3G46360, AT3G46370, AT3G46380,
AT3G46384, AT3G46387, AT3G46420, AT3G46430, AT3G46450, AT3G46482, AT3G46500, AT3G46540, AT3G46600, AT3G46610, AT3G46614, AT3G46630, AT3G46666, AT3G46690, AT3G46700, AT3G46730, AT3G46770, AT3G46800, AT3G46840, AT3G46850, AT3G46860, AT3G46870, AT3G46875, AT3G46901, AT3G46904
